Organism: Homo sapiens
Source: CellMarker 2.0
Tissue: Stomach
Condition: Gastric Cancer

Marker genes (1):
- MUC2 (mucin 2, oligomeric mucus/gel-forming): experiment (PMID 32060101)

Cell type: Intestinal epithelial cell, Stomach, Gastric Cancer
Papers: Single-Cell Genomic Characterization Reveals the Cellular Reprogramming of the Gastric Tumor Microenvironment. Clinical cancer research : an official journal of the American Association for 2020 (PMID 32060101)
